# shutdown

Organism: Homo sapiens
Source: Harmonizome dataset GeneRIF Biological Term Annotations
Set type: biological term
Association: gene-biological term associations from literature-supported statements describing functions of genes
Measurement: association by literature curation

Genes (9):
- AKTIP (AKT interacting protein)
- EIF2AK2 (eukaryotic translation initiation factor 2 alpha kinase 2)
- ELANE (elastase, neutrophil expressed)
- ERO1A (endoplasmic reticulum oxidoreductase 1 alpha)
- GTF2H2 (general transcription factor IIH subunit 2)
- MIR27A (microRNA 27a)
- SERPINE1 (serpin family E member 1)
- STAU1 (staufen double-stranded RNA binding protein 1)
- TNF (tumor necrosis factor)
